# NOTCH1 17114293 ChIP-ChIP T-ALL Human

Organism: Homo sapiens
Source: Enrichr library ChEA 2022
Set type: target genes near binding peaks of a transcription factor in ChIP experiments
Resource: https://maayanlab.cloud/chea3/

Genes (105):
- AAMP (angio associated migratory cell protein)
- ABCC5 (ATP binding cassette subfamily C member 5)
- ACAD8 (acyl-CoA dehydrogenase family member 8)
- ACP6 (acid phosphatase 6, lysophosphatidic)
- ACTR1A (actin related protein 1A)
- AHSA1 (activator of HSP90 ATPase activity 1)
- ARL6 (ARF like GTPase 6)
- ATG4C (autophagy related 4C cysteine peptidase)
- BRD8 (bromodomain containing 8)
- BTRC (beta-transducin repeat containing E3 ubiquitin protein ligase)
- BUB1B (BUB1 mitotic checkpoint serine/threonine kinase B)
- BUB3 (BUB3 mitotic checkpoint protein)
- CBR1 (carbonyl reductase 1)
- CD3D (CD3 delta subunit of T-cell receptor complex)
- CDC25A (cell division cycle 25A)
- CDK5 (cyclin dependent kinase 5)
- CFL1 (cofilin 1)
- CLDND1 (claudin domain containing 1)
- CLPB (ClpB family mitochondrial disaggregase)
- CNOT4 (CCR4-NOT transcription complex subunit 4)
- COPS7B (COP9 signalosome subunit 7B)
- COX7C (cytochrome c oxidase subunit 7C)
- CPE (carboxypeptidase E)
- CYB561D2 (cytochrome b561 family member D2)
- DDX23 (DEAD-box helicase 23)
- DERL1 (derlin 1)
- DNAJC17 (DnaJ heat shock protein family (Hsp40) member C17)
- FIS1 (fission, mitochondrial 1)
- FNTB (farnesyltransferase, CAAX box, subunit beta)
- FTL (ferritin light chain)
- FYCO1 (FYVE and coiled-coil domain autophagy adaptor 1)
- GMPR2 (guanosine monophosphate reductase 2)
- GSPT1 (G1 to S phase transition 1)
- GTF2H4 (general transcription factor IIH subunit 4)
- HPS6 (HPS6 biogenesis of lysosomal organelles complex 2 subunit 3)
- HSPA13 (heat shock protein family A (Hsp70) member 13)
- IFRD1 (interferon related developmental regulator 1)
- IFRD2 (interferon related developmental regulator 2)
- ING3 (inhibitor of growth family member 3)
- INVS (inversin)
- KBTBD7 (kelch repeat and BTB domain containing 7)
- KIFAP3 (kinesin associated protein 3)
- LGMN (legumain)
- LTA4H (leukotriene A4 hydrolase)
- MDH1 (malate dehydrogenase 1)
- MED15 (mediator complex subunit 15)
- MRPL24 (mitochondrial ribosomal protein L24)
- MRPS11 (mitochondrial ribosomal protein S11)
- MRPS16 (mitochondrial ribosomal protein S16)
- OSCAR (osteoclast associated Ig-like receptor)
- PAFAH2 (platelet activating factor acetylhydrolase 2)
- PDE6D (phosphodiesterase 6D)
- PEMT (phosphatidylethanolamine N-methyltransferase)
- PEX26 (peroxisomal biogenesis factor 26)
- PHF6 (PHD finger protein 6)
- PPP1R12B (protein phosphatase 1 regulatory subunit 12B)
- PRCC (proline rich mitotic checkpoint control factor)
- PRPF31 (pre-mRNA processing factor 31)
- PSMA1 (proteasome 20S subunit alpha 1)
- PTCRA (pre T cell antigen receptor alpha)
- R3HDM1 (R3H domain containing 1)
- RANGAP1 (Ran GTPase activating protein 1)
- RBL1 (RB transcriptional corepressor like 1)
- RBM6 (RNA binding motif protein 6)
- RPL18A (ribosomal protein L18a)
- SCNM1 (sodium channel modifier 1)
- SEC11C (SEC11 homolog C, signal peptidase complex subunit)
- SEL1L (SEL1L adaptor subunit of SYVN1 ubiquitin ligase)
- SHQ1 (SHQ1, H/ACA ribonucleoprotein assembly factor)
- SLC25A19 (solute carrier family 25 member 19)
- SLC3A2 (solute carrier family 3 member 2)
- SNAPC3 (small nuclear RNA activating complex polypeptide 3)
- SNX1 (sorting nexin 1)
- SPCS2 (signal peptidase complex subunit 2)
- SPHK2 (sphingosine kinase 2)
- STARD10 (StAR related lipid transfer domain containing 10)
- SYMPK (symplekin scaffold protein)
- TARBP2 (TARBP2 subunit of RISC loading complex)
- TES (testin LIM domain protein)
- TFPT (TCF3 fusion partner)
- THRAP3 (thyroid hormone receptor associated protein 3)
- THYN1 (thymocyte nuclear protein 1)
- TMEM115 (transmembrane protein 115)
- TNFAIP1 (TNF alpha induced protein 1)
- TRAPPC3 (trafficking protein particle complex subunit 3)
- TSNAXIP1 (translin associated factor X interacting protein 1)
- UBE2V1 (ubiquitin conjugating enzyme E2 V1)
- USP5 (ubiquitin specific peptidase 5)
- VRK3 (VRK serine/threonine kinase 3)
- ZCCHC8 (zinc finger CCHC-type containing 8)
- ZFYVE19 (zinc finger FYVE-type containing 19)
- ZMAT5 (zinc finger matrin-type 5)
- ZNF10 (zinc finger protein 10)
- ZNF133 (zinc finger protein 133)
- ZNF134 (zinc finger protein 134)
- ZNF155 (zinc finger protein 155)
- ZNF225 (zinc finger protein 225)
- ZNF226 (zinc finger protein 226)
- ZNF24 (zinc finger protein 24)
- ZNF317 (zinc finger protein 317)
- ZNF331 (zinc finger protein 331)
- ZNF337 (zinc finger protein 337)
- ZNF436 (zinc finger protein 436)
- ZNF547 (zinc finger protein 547)
- ZNF548 (zinc finger protein 548)

Study: PMID:17114293
